# TM2D2

Organism: Homo sapiens
Source: Enrichr library BioPlex 2017
Set type: proteins that physically interact with the named protein or belong to its complex
Resource: http://bioplex.hms.harvard.edu/

Genes (13):
UQCC1, MBOAT7, TMEM97, PCNX3, TMEM39A, SGPP1, TM2D3, SLC47A1, PIGM, ERGIC2, SIDT2, UQCC2, ALG8
